ATF3
Homo sapiens, Enrichr library Transcription Factor PPIs

Set type: proteins that physically interact with the named protein or belong to its complex

Genes (46):
ACTB, ATF2, ATF4, BATF3, CEBPB, CEBPE, CEBPG, CREBBP, DDIT3, FGFR3, FHL2, GSK3B, HDAC1, HDAC10, HDAC2, HDAC3, HDAC4, HDAC5, HDAC6, HSF1, HSP90AA1, HSP90AB1, ID3, IGSF21, JUN,
JUNB, JUND, LRIF1, MDM2, NFKB1, NUF2, POLR3D, RELA, RIF1, SMAD2, SMAD3, SMARCA4, SRA1, SS18L1, STAT1, SUMO1, SUMO2, SUMO3, TP53, UBC, ZNF212
